Charcot-Marie-Tooth disease X-linked dominant 6
Saccharomyces cerevisiae S288C, Alliance of Genome Resources disease annotations

A Charcot-Marie-Tooth disease X-linked that has material basis in mutation in the PDK3 gene on chromosome Xp22.

Identifier: DOID:0110207
Synonyms: CHARCOT-MARIE-TOOTH NEUROPATHY, X-LINKED DOMINANT, 6; CMT6X; CMTX6; X-linked Charcot-Marie-Tooth disease type 6
Parent terms: is a Charcot-Marie-Tooth disease type X; is a X-linked dominant disease
Evidence codes: IEA electronic annotation

Associated genes (1):
- PKP1 (protein kinase PKP1): implicated via orthology, IEA based on PDK3 (Hsa)
